Set: Unilateral Cryptorchidism
Species: Homo sapiens
Database: Enrichr library DisGeNET
Set type: genes associated with a disease
Resource: https://www.disgenet.org

Genes (13):
- PTGDS (prostaglandin D2 synthase)
- RXFP2 (relaxin family peptide receptor 2)
- ATRX (ATRX chromatin remodeler)
- CASP3 (caspase 3)
- ANKRD11 (ankyrin repeat domain 11)
- GPX4 (glutathione peroxidase 4)
- INSL3 (insulin like 3)
- CHRM3 (cholinergic receptor muscarinic 3)
- SRY (sex determining region Y)
- HPGDS (hematopoietic prostaglandin D synthase)
- HSD3B2 (hydroxy-delta-5-steroid dehydrogenase, 3 beta- and steroid delta-isomerase 2)
- CBL (Cbl proto-oncogene)
- BCL2L1 (BCL2 like 1)
